Organism: Mus musculus
Source: Gene Ontology annotations
Aspect: biological process
Evidence codes: IEA electronic annotation; IMP mutant phenotype; ISO sequence orthology; ISS sequence or structural similarity

Genes annotated directly (7):
- Spo11 (SPO11 initiator of meiotic double stranded breaks): acts upstream of or within, IMP PMID:20551173
- Stag3 (STAG3 cohesin complex component): acts upstream of or within, IMP PMID:24797475
- G2e3 (G2/M-phase specific E3 ubiquitin ligase): involved in, ISS; IEA; ISO
- Ttk (Ttk protein kinase): acts upstream of or within, IMP (occurs in oocyte; happens during female meiosis I; has input Aurkc) PMID:21558374
- Tex15 (testis expressed gene 15 meiosis and synapsis associated): acts upstream of or within, IMP (occurs in spermatocyte) PMID:18283110
- Rpa2 (replication protein A2): involved in, ISS; IEA; ISO
- Rpa1 (replication protein A1): involved in, ISS; IEA; ISO

Further genes annotated to more specific terms (96):
Acd, Ankrd66, Aplf, Asf1a, Atm, Atr, Atrx, Aurkb, Brd2, Brd3, Brme1, Bub1b, Bub3, Carm1, Cbx5, Cdk1, Cenpa, Champ1, Chmp7, Ctcf, Cyren, Daxx, Ep300, Ercc6, Esco2,
Esr1, Ezh2, Fam47e, H2ac6, H2ax, H4c1, Haspin, Hltf, Hpf1, Htatsf1, Iffo1, Ik, Ints6, Ints8, Jarid2, Kat5, Kmt5a, Knl1, Kntc1, Lef1, Lemd2, Mapk8, Mcm8, Mcm9, Mdc1,
Mis18a, Mms22l, Mrnip, Mtbp, Nbn, Parp1, Parp2, Parp3, Pinx1, Plk1, Potefam3a, Pphln1, Prdm16, Prkdc, Rad17, Rad21, Rb1, Rcc2, Rhno1, Rnf8, Sirt6, Skp2, Slf1, Slf2, Smc5,
Snhg15, Spdl1, Spin1, Tasor, Terf2, Terf2ip, Tinf2, Tnks, Tnks2, Tnrc18, Tonsl, Topbp1, Tpp1, Trp53bp1, Uhrf1, Wapl, Xrcc4, Xrcc5, Zmynd8, Zw10, Zwilch

GO term: protein localization to chromosome
Any process in which a protein is transported to, or maintained at, a specific location on a chromosome.
Identifier: GO:0034502
Synonyms: protein localisation to chromosome
Parent terms: is a protein localization to organelle
Child terms with annotated genes: protein localization to chromosome, telomeric region (13); protein localization to chromatin (43); protein localization to chromosome, centromeric region (24); protein localization to condensed chromosome (15); protein localization to site of double-strand break (26)
